# lipoamidase activity

Organism: Escherichia coli K-12
Source: Gene Ontology annotations
Aspect: molecular function
Evidence codes: IDA direct assay

Catalysis of the reaction: H2O + N(6)-[(R)-lipoyl]-L-lysyl-[lipoyl-carrier protein] = (R)-lipoate + L-lysyl-[lipoyl-carrier protein].

Genes annotated directly (1):
- cobB (CobB-S;protein-lysine deacetylase/desuccinylase/lipoamidase): enables, IDA PMID:28900027

Identifier: GO:0061690
Synonyms: lipoyl-X-hydrolase
Parent terms: is a hydrolase activity, acting on carbon-nitrogen (but not peptide) bonds, in linear amides
